Organism: Homo sapiens
Source: Enrichr library GO Biological Process 2026
Set type: genes annotated to a Gene Ontology biological process
Resource: http://www.geneontology.org/

Genes (18):
ADIPOQ APLN BMP4 CDKN1A CDKN1B CNN1 EFEMP2 GPER1 IL10 MEF2C PDCD4 PPARG PRKG1 PTEN SOD2 TAFA5 TGFB3 TPM1

Set: Negative Regulation of Vascular Associated Smooth Muscle Cell Proliferation (GO:1904706)
